Organism: Homo sapiens
Source: miEAA, NPInter mature

microRNAs (23):
hsa-miR-2114-3p, hsa-miR-22-3p, hsa-miR-221-3p, hsa-miR-2276-3p, hsa-miR-2355-5p, hsa-miR-29b-1-5p, hsa-miR-29b-2-5p, hsa-miR-3188, hsa-miR-331-3p, hsa-miR-373-3p, hsa-miR-4297, hsa-miR-4327, hsa-miR-513a-3p, hsa-miR-548b-3p, hsa-miR-548x-3p, hsa-miR-577, hsa-miR-593-3p, hsa-miR-603, hsa-miR-605-5p, hsa-miR-616-3p, hsa-miR-708-3p, hsa-miR-760, hsa-miR-888-3p

microRNA set: C21orf33
